COMMD5
Homo sapiens, miEAA, miRTarBase mature

microRNAs (19):
hsa-miR-124-3p, hsa-miR-1910-3p, hsa-miR-211-3p, hsa-miR-298, hsa-miR-365a-3p, hsa-miR-365b-3p, hsa-miR-3714, hsa-miR-3910, hsa-miR-4270, hsa-miR-4441, hsa-miR-4477b, hsa-miR-506-3p, hsa-miR-5197-3p, hsa-miR-5586-3p, hsa-miR-615-5p, hsa-miR-6511a-5p, hsa-miR-6754-5p, hsa-miR-7704, hsa-miR-7856-5p
